# protein N-linked glycosylation

Organism: Candida albicans SC5314
Source: Gene Ontology annotations
Aspect: biological process
Evidence codes: IBA biological aspect of ancestor; IDA direct assay; IEA electronic annotation; IMP mutant phenotype

A protein glycosylation process in which a carbohydrate or carbohydrate derivative unit is added to a protein via the N4 atom of an asparagine residue.

Genes annotated directly (12):
- ALG6 (dolichyl-P-Glc:Man(9)GlcNAc(2)-PP-dolichol alpha-1,3-glucosyltransferase): acts upstream of or within, IEA
- CAALFM_C504330WA (uncharacterized protein): acts upstream of or within, IEA
- CAALFM_C604340WA (dolichyl-P-Man:Man(5)GlcNAc(2)-PP-dolichol alpha-1,3-mannosyltransferase): acts upstream of or within, IEA
- CWH41 (Cwh41p): acts upstream of or within, IDA PMID:20358285 | involved in, IBA
- DPM1 (dolichyl-phosphate beta-D-mannosyltransferase): acts upstream of or within, IMP PMID:26299246
- DPM2 (Dpm2p): acts upstream of or within, IMP PMID:26299246
- DPM3 (Dpm3p): acts upstream of or within, IMP PMID:26299246
- GDA1 (guanosine diphosphatase): acts upstream of or within, IEA | involved in, IBA
- KTR2 (mannosyltransferase): acts upstream of or within, IDA PMID:22326920 | involved in, IBA
- SPF1 (ion-transporting P-type ATPase): acts upstream of or within, IMP PMID:23731904
- VRG4 (GDP-mannose transporter): acts upstream of or within, IMP PMID:11741841
- WBP1 (dolichyl-diphosphooligosaccharide-protein glycotransferase): acts upstream of or within, IEA | involved in, IBA

Genes annotated directly: involved in, IBA (24):
- OST1 (dolichyl-diphosphooligosaccharide--protein glycotransferase subunit)
- MNN10 (alpha-1,6-mannosyltransferase)
- ALG9 (dolichyl-P-Man:Man(6)GlcNAc(2)-PP-dolichol alpha-1,2-mannosyltransferase)
- CAALFM_C205050CA (glucose N-acetyltransferase)
- MNN11 (alpha-1,6-mannosyltransferase)
- DIE2 (dolichyl-P-Glc:Glc(2)Man(9)GlcNAc(2)-PP-dolichol alpha-1,2- glucosyltransferase)
- ANP1 (Anp1p)
- MNT3 (Mnt3p)
- CAALFM_C602940CA (uncharacterized protein)
- STT3 (dolichyl-diphosphooligosaccharide--protein glycosyltransferase subunit)
- MNT1 (alpha-1,2-mannosyltransferase KTR1)
- CAALFM_C210200WA (dolichyl-diphosphooligosaccharide-protein glycotransferase)
- OCH1 (Och1p)
- MNT2 (alpha-1,2-mannosyltransferase KRE2)
- KRE5 (Kre5p)
- ECM39 (dolichyl-P-Man:Man(7)GlcNAc(2)-PP-dolichol alpha-1,6-mannosyltransferase)
- CAALFM_CR08470WA (uncharacterized protein)
- VAN1 (Van1p)
- MNN9 (mannosyltransferase complex subunit)
- KTR4 (putative mannosyltransferase)
- CAALFM_C505020CA (dolichyl-diphosphooligosaccharide--protein glycotransferase)
- CAALFM_C306410CA (dolichyl-diphosphooligosaccharide--protein glycotransferase)
- PMM1 (phosphomannomutase)
- HOC1 (alpha-1,6-mannosyltransferase)

Further genes annotated to more specific terms (12):
- ALG11 (alpha-1,2-mannosyltransferase)
- ALG2 (GDP-Man:Man(1)GlcNAc(2)-PP-dolichol alpha-1,3-mannosyltransferase)
- ALG5 (dolichyl-phosphate beta-glucosyltransferase)
- ALG7 (UDP-N-acetylglucosamine--dolichyl-phosphate N-acetylglucosaminephosphotransferase)
- ALG8 (dolichyl-P-Glc:Glc1Man(9)GlcNAc(2)-PP-dolichol alpha-1,3-glucosyltransferase)
- CAALFM_C210790CA (N-acetylglucosaminyldiphosphodolichol N-acetylglucosaminyltransferase anchoring subunit)
- CAALFM_CR00690CA (uncharacterized protein)
- CAALFM_CR04280CA (glycolipid translocation protein)
- DFG10 (putative polyprenol reductase)
- HEX1 (Hex1p)
- MNS1 (mannosyl-oligosaccharide 1,2-alpha-mannosidase)
- ROT2 (glucan 1,3-alpha-glucosidase ROT2)

Identifier: GO:0006487
Synonyms: protein amino acid N-linked glycosylation
Parent terms: is a glycoprotein biosynthetic process
Child terms with annotated genes: dolichol-linked oligosaccharide biosynthetic process (15); N-glycan processing (6)
